# PMC8830041-12985 2022 1753 MOESM2 ESM.docx-0-Top 50 Up-Regulated Genes 3

Organism: Homo sapiens
Source: Enrichr library Rummagene signatures
Set type: gene sets mined from supplementary tables of open-access papers
Resource: https://rummagene.com/

Labelled up (25):
- HSPH1 (heat shock protein family H (Hsp110) member 1)
- GEN1 (GEN1 structure-specific endonuclease)
- ESCO2 (establishment of sister chromatid cohesion N-acetyltransferase 2)
- MT2A (metallothionein 2A)
- RRS1 (regulator of ribosome synthesis 1)
- ENC1 (ectodermal-neural cortex 1)
- FABP5P3 (fatty acid binding protein 5 pseudogene 3)
- FABP5 (fatty acid binding protein 5)
- TYMS (thymidylate synthetase)
- XRCC2 (X-ray repair cross complementing 2)
- RRM2 (ribonucleotide reductase regulatory subunit M2)
- DTL (denticleless E3 ubiquitin protein ligase adapter)
- MRTO4 (MRT4 homolog, ribosome maturation factor)
- GINS1 (GINS complex subunit 1)
- GINS4 (GINS complex subunit 4)
- BUB1B (BUB1 mitotic checkpoint serine/threonine kinase B)
- GINS2 (GINS complex subunit 2)
- UTP20 (UTP20 small subunit processome component)
- MT1X (metallothionein 1X)
- CENPF (centromere protein F)
- DDIAS (DNA damage induced apoptosis suppressor)
- ANXA1 (annexin A1)
- HELLS (helicase, lymphoid specific)
- ORM1 (orosomucoid 1)
- ORM2 (orosomucoid 2)

Study: PMC8830041
